GO term: plasma membrane repair
Species: Arabidopsis thaliana
Database: Gene Ontology annotations
Description: The resealing of a cell plasma membrane after cellular wounding due to, for instance, mechanical stress.
Identifier: GO:0001778
Parent terms: is a plasma membrane organization; part of wound healing
Aspect: biological process
Evidence codes: IMP mutant phenotype

Genes annotated directly (1):
- SYTA (synaptotagmin A): acts upstream of or within, IMP PMID:19088329
